GO term: negative regulation of bone resorption
Species: Danio rerio
Database: Gene Ontology annotations
Description: Any process that stops, prevents, or reduces the frequency, rate or extent of bone resorption.
Identifier: GO:0045779
Synonyms: down regulation of bone resorption; down-regulation of bone resorption; downregulation of bone resorption
Parent terms: is a regulation of bone resorption; is a negative regulation of bone remodeling
Regulates: negatively regulates bone resorption
Aspect: biological process
Evidence codes: IBA biological aspect of ancestor; IMP mutant phenotype

Genes annotated directly (1):
- gpr137ba (G protein-coupled receptor 137Ba): involved in, IMP PMID:31173907; IBA
